# MP_ILEUM_INFLAMMATION

Organism: Mus musculus
Source: MSigDB 2026.2.Mm, Mammalian Phenotype Ontology

local accumulation of fluid, plasma proteins, and leukocytes in the ileum

Members (8):
- Agr2 (anterior gradient 2)
- Fermt1 (fermitin family member 1)
- Il13 (interleukin 13)
- Il4 (interleukin 4)
- Inpp5d (inositol polyphosphate-5-phosphatase D)
- Muc2 (mucin 2)
- Rc3h1 (RING CCCH (C3H) domains 1)
- Tnf (tumor necrosis factor)

Exact source: MP:0009482
